Organism: Xenopus tropicalis
Source: Alliance of Genome Resources disease annotations
Evidence codes: IEA electronic annotation

Associated genes (6):
- crh (corticotropin releasing hormone): marker via orthology, IEA based on Crh (Rno)
- crh.2 (corticotropin releasing hormone gene 2): marker via orthology, IEA based on Crh (Rno)
- htr3a (5-hydroxytryptamine (serotonin) receptor 3A, ionotropic): implicated via orthology, IEA based on HTR3A (Hsa)
- ifng (interferon gamma): marker via orthology, IEA based on Ifng (Rno)
- il10 (interleukin 10): implicated via orthology, IEA based on IL10 (Hsa)
- slc6a4 (solute carrier family 6 (neurotransmitter transporter), member 4): implicated via orthology, IEA based on SLC6A4 (Hsa)

Further genes annotated to more specific terms (1):
- nos3 (nitric oxide synthase 3)

Disease: functional gastric disease
Identifier: DOID:1159
Parent terms: is a stomach disease
Child terms with annotated genes: gastroparesis (1)
